Phenotype: Psychotic mentation
Species: Homo sapiens
Database: Human Phenotype Ontology gene annotations
Description: A pattern of thinking and perceiving characterized by a loss of contact with reality, leading to significant changes in thoughts, perceptions, and behaviors.
Identifier: HP:0001345
Parent terms: is a Abnormal psychotic pattern

Genes with this phenotype in their diseases (28):
- MT-CO1 (mitochondrially encoded cytochrome c oxidase I): MELAS (ORPHA:550, occasional)
- KCNT1 (potassium sodium-activated channel subfamily T member 1): Sleep-related hypermotor epilepsy (ORPHA:98784, very rare)
- CHRNA4 (cholinergic receptor nicotinic alpha 4 subunit): Sleep-related hypermotor epilepsy (ORPHA:98784, very rare)
- MT-CO2 (mitochondrially encoded cytochrome c oxidase II): MELAS (ORPHA:550, occasional)
- CHRNB2 (cholinergic receptor nicotinic beta 2 subunit): Sleep-related hypermotor epilepsy (ORPHA:98784, very rare)
- MT-TQ (mitochondrially encoded tRNA glutamine): MELAS (ORPHA:550, occasional)
- MT-TS2 (mitochondrially encoded tRNA serine 2 (AGU/C)): MELAS (ORPHA:550, occasional)
- MT-TF (mitochondrially encoded tRNA phenylalanine): MELAS (ORPHA:550, occasional)
- GRIN2A (glutamate ionotropic receptor NMDA type subunit 2A): Developmental and epileptic encephalopathy with spike-wave activation in sleep (ORPHA:725, occasional)
- FIG4 (FIG4 phosphoinositide 5-phosphatase): Bilateral parasagittal parieto-occipital polymicrogyria (ORPHA:208441, occasional)
- MT-TW (mitochondrially encoded tRNA tryptophan): MELAS (ORPHA:550, occasional)
- MT-TS1 (mitochondrially encoded tRNA serine 1 (UCN)): MELAS (ORPHA:550, occasional)
- MT-TH (mitochondrially encoded tRNA histidine): MELAS (ORPHA:550, occasional)
- GSS (glutathione synthetase): glutathione synthetase deficiency with 5-oxoprolinuria (OMIM:266130)
- MT-ND6 (mitochondrially encoded NADH dehydrogenase 6): MELAS (ORPHA:550, occasional)
- MT-TL1 (mitochondrially encoded tRNA leucine 1 (UUA/G)): MELAS (ORPHA:550, occasional)
- USP8 (ubiquitin specific peptidase 8): ACTH-secreting pituitary adenoma (OMIM:219090)
- MT-CO3 (mitochondrially encoded cytochrome c oxidase III): MELAS (ORPHA:550, occasional)
- MT-ND4 (mitochondrially encoded NADH dehydrogenase 4): MELAS (ORPHA:550, occasional)
- MT-ND1 (mitochondrially encoded NADH dehydrogenase 1): MELAS (ORPHA:550, occasional)
- MT-ND5 (mitochondrially encoded NADH dehydrogenase 5): MELAS (ORPHA:550, occasional)
- AIP (AHR interacting HSP90 co-chaperone): ACTH-secreting pituitary adenoma (OMIM:219090)
- CABP4 (calcium binding protein 4): Sleep-related hypermotor epilepsy (ORPHA:98784, very rare)
- CHRNA2 (cholinergic receptor nicotinic alpha 2 subunit): Sleep-related hypermotor epilepsy (ORPHA:98784, very rare)
- ALDH4A1 (aldehyde dehydrogenase 4 family member A1): Hyperprolinemia type 2 (ORPHA:79101, occasional)
- DEPDC5 (DEP domain containing 5, GATOR1 subcomplex subunit): Sleep-related hypermotor epilepsy (ORPHA:98784, very rare)
- MTHFR (methylenetetrahydrofolate reductase): Homocystinuria due to methylene tetrahydrofolate reductase deficiency (ORPHA:395, occasional)
- CRH (corticotropin releasing hormone): Sleep-related hypermotor epilepsy (ORPHA:98784, very rare)
